# vitamin D 24-hydroxylase activity

Organism: Bos taurus
Source: Gene Ontology annotations
Aspect: molecular function
Evidence codes: IEA electronic annotation

Catalysis of the hydroxylation of C-24 of any form of vitamin D.

Genes annotated directly (1):
- CYP1A1 (cytochrome P450 family 1 subfamily A member 1): enables, IEA

Further genes annotated to more specific terms (1):
- CYP24A1 (cytochrome P450 family 24 subfamily A member 1)

Identifier: GO:0070576
Parent terms: is a steroid hydroxylase activity
Child terms with annotated genes: 25-hydroxycholecalciferol-24-hydroxylase activity (1); 1-alpha,25-dihydroxyvitamin D3 24-hydroxylase activity (1)
